# erm (earmuff)

Organism: Drosophila melanogaster
Source: ChIP-Atlas target genes
Method: ChIP-seq peaks within 1 kb of the transcription start site, averaged over public experiments; at most 1,000 genes are listed

Genes ranked by mean peak score (1000):
ave, Rpn6, mtSSB, CG32939, CG18542, eca, p24-2, Unc-115b, Nrg, CG5916, Mic26-27, RhoGAP93B, RpL32, CG7943, Gp150, CG1965, CG1105, Capr, Hacl, Dpit47, Adf1, MED7, Cap-H2, Snx27, pds5,
Mppe, CG11857, kibra, Creld, Coq7, CG4502, Epg5, TAF1C-like, MESK2, Oatp30B, XNP, CG5116, CG42488, CG15362, CG15356, mnb, CG6788, CG14441, CG14440, bun, janB, janA, Sry-beta, Sry-alpha, nclb,
CG30016, CG30015, mi, RabX1, CG17129, CG8613, Paip2, rngo, Cdc50, hdm, Ykt6, pug, CG46459, CG14683, Unc50, CG8043, CG11755, SCCRO4, Pex23, Usp5, BtbVII, CG5273, PGAP3, Hsepi, osa,
Pxt, mth, Ptpmeg, SMC1, Hsp68, Vps36, Liprin-beta, Pym, CG2924, Spec2, RpL13A, Dph4, Ube3a, CG7600, CG13096, hts, CalpA, eIF3c, CCHa1-R, PolA1, CG9641, CG3165, fra, stx, ras,
Prosalpha7, CG1671, snama, jvl, eff, CG31122, Jwa, jagn, Spn, CG5510, tej, CG9444, Tnpo-SR, Snapin, HemK2, Usp47, DnaJ-1, CG4281, CG14054, CG11964, wmd, levy, Flo2, CG32590, Grx5,
Pax, CG13085, Alp12, rux, MCTS1, Bulli, CG10147, CrebB, Rrp40, Eno, NAT1, Kyat, PpD3, CG12948, CaBP1, Mtch, Mkp, CG34140, gb, CG5815, CG13692, CG11885, mRpL4, CG4440, CG6325,
OstDelta, CG14488, klar, BORCS6, vimar, CG30156, CG17002, Tango6, Nak, CG9636, CG33722, CG18749, Pvr, sud1, PIG-S, CG11168, CG3744, CG31381, CG11089, Pp2A-29B, CSN8, Rs1, CG30373, PIG-C, Dpm2,
CG12016, eIF3f1, CG9215, CG8097, CG18596, Sik3, CG3760, CG30427, CG12118, FAM21, CG11180, chk, CG45092, gammaCOP, nanos, CG11779, CG5004, btn, Efa6, GC1, CG12213, CG9175, Sf3b1, Nle, Tpr2,
tHMG1, CCT1, prg, Agpat2, His2B:CG33904, His2B:CG33898, His2B:CG33896, His2B:CG33894, His2B:CG33892, His2B:CG33890, His2B:CG33868, His2A:CG33865, His2A:CG33862, His2A:CG33850, His2A:CG33847, His2A:CG33844, His2A:CG33841, His2A:CG33838, His2A:CG33835, His2A:CG33832, His2A:CG33808, pad, SF2, CkIalpha, Lk,
CG34039, bigmax, aurA, Hmu, CG3281, cyst, spin, fax, Serinc, wake, loco, RpS13, CG42271, CG11030, CG12163, CG30349, CCT8, Pif1B, Pif1A, PGAP5, CCT7, CG15118, CG15111, Srp14, EloB,
Mapmodulin, Sf3a1, Irc, aux, CG31516, Rab39, Pdp, Pep, Der-1, Zip99C, CG34133, Dbp45A, CG13742, PRL-1, EndoGI, IntS4, Pex10, CG12099, CG14657, His4:CG33909, His4:CG33905, His4:CG33903, His4:CG33901, His4:CG33889, His4:CG33887,
His4:CG33885, His4:CG33883, His4:CG31611, His3:CG33866, His3:CG33863, His3:CG33860, His3:CG33857, His3:CG33854, His3:CG33851, His3:CG33848, His3:CG33845, His3:CG33842, His3:CG33839, His3:CG33836, His3:CG33833, His3:CG33830, His3:CG33827, His3:CG33824, His3:CG33821, His3:CG33818, His3:CG33815, His3:CG33812, His3:CG33809, His3:CG33806, His3:CG33803,
His3:CG31613, Ubc6, Lap1, Agps, Su(var)2-HP2, Sec61beta, Dpm3, Syx5, Smurf, CG5861, CG30105, sw, Ndfip, Krn, CG7484, spas, Miro, Rab35, CG4707, CG42361, CG42360, Sar1, CG4853, nsl1, c(3)G,
Acyp2, Zdhhc8, Vps16A, TrpRS, BCL7-like, Hsp110, Regnase-1, TTLL4A, Tpc1, Hsp70Ba, Rab10, CG17068, Sec61alpha, RpS2, Daxx, Xbp1, CG9406, TER94, jigr1, CG7650, CG7289, Pcif1, drn, su(w[a]), Rga,
Atu, Chc, wfs1, Nup133, wgn, stl, lost, CycB, CG9853, Idh3b, Atx2, udd, Cul4, Ehbp1, 312, Mms19, Kat60, Coa8, CG14818, CG12096, Bap60, mrn, CG12301, Ino80, Aptx,
ORY, mute, PIG-V, Sirt7, Map205, dgrn, Sec20, Cubn2, CG14130, Rab21, Coa7, Mcm5, Art1, ecd, CG13806, alph, CG31041, Nup358, CNBP, CG9849, RpS30, Socs16D, RhoGAP68F, ND-SGDH, Hil,
CG9945, mRpL42, PIG-N, sav, Ublcp1, TAF1B, Invadolysin, CG42759, eIF4E6, CG1951, Ptp61F, rb, CHOp24, Vps15, CG8420, zf30C, scny, Ppat-Dpck, IntS8, Tmem63, uno, CG4612, Brca2, row, hfw,
RpL26, Mur2B, CG3902, CG3740, Papss, raskol, ast, Slbp, S, Rpn2, omd, flfl, Plap, Nsun5, CG42359, CG31922, Nph, Nlp, hppy, corolla, ND-24, shtd, CG6299, CG6294, bcn92,
wapl, CheA56a, CG5757, CG5098, CG30122, Or9a, Neb-cGP, CG4622, CG11413, Atpalpha, sau, Rab19, CG15387, l(2)k01209, cnk, Stt3B, CG11839, Sec3, COX7B, a10, MCU, Fit2, Ggt-1, garz, CG8841,
NiPp1, CG6805, M6, Glg1, SP1029, Scsalpha1, sra, grsm, Spc25, CG30195, CG2852, Bin1, Asator, CG8950, Mov10, Sumo, Mgat1, CG43308, Kpc1, CG42542, Rab30, Caper, CG15390, Atxn7, Pop2,
CG6928, inc, Wdr33, CG2182, CG14795, Sec23, MTA1-like, CG30389, boca, Vps13, Rpe, Dci, Nup153, CG9784, dUTPase, Sac1, Psf1, CG32318, Art8, Polr2J, CG15141, CG10347, ATP7, kis, unk,
Fibp, Deaf1, HP4, CG8209, mys, fs(1)h, bocks, CG8312, ms(3)K81, Rb97D, CG5500, Cul5, Bicra, CG2224, CDase, CG31493, ND-ASHI, Fum1, rno, mri, Polr1D, brat, nmo, Pop4, Cep135,
THG, Rnmt, Ccdc85, PIG-U, CG13097, rut, fy, emb, tant, Jon65Ai, Spx, Rbcn-3A, psidin, PIG-L, eIF1A, Vps39, Odj, CG8405, rump, Naa30A, CG11409, Meltrin, CG3732, His2B:CG33910, His2B:CG33908,
His2B:CG33906, His2B:CG33902, His2B:CG33900, His2B:CG33888, His2B:CG33886, His2B:CG33884, His2B:CG33882, His2B:CG33880, His2B:CG33878, His2B:CG33876, His2B:CG33874, His2B:CG33872, His2B:CG33870, ssh, Nmnat, RpS28a, Mgat2, Axn, elm, MED27, Nipsnap, MYPT-75D, nonC, lectin-22C, Su(dx),
Ptpa, CG9662, Spt3, DCAF12, sov, Lam, Hel25E, CG42788, ArfGAP1, robo1, pod1, brun, CG2614, C3G, CG9776, CG14645, bic, CG17574, SmD3, Oda, STUB1, MICAL-like, CG9044, CG11267, mRF1,
Der-2, CG9426, CG11403, Sec24CD, slo, Ppox, Ttc19, Bka, Acn, Hsp83, CG14965, sel, magu, Usp7, Yip1d1, msl-1, l(3)psg2, CG10336, sut1, slv, Cap-D2, Bub3, GCS2beta, CG5131, CG4610,
ewg, CG3777, shi, Klp67A, CG4452, asp, scu, Swt1, CG31974, CG11454, CG5174, Tsp39D, l(3)73Ah, Taf7, EMC1, CG32163, CG11342, COX7A, CG6761, CG16711, Arl2, Rtf1, sofe, homer, Liprin-alpha,
CG2186, RpL18A, MESR4, RpS10b, Hcs, HDAC3, CG45100, HDAC6, CG9114, gzl, cm, sloth2, sloth1, CG1636, CG15343, Tfb1, Arc2, Sirt4, RanBPM, CG4119, blp, CG5478, CG10038, ND-B14.5A, viaf,
IKKepsilon, CG31678, CG9135, CG34409, fwe, Wdr92, Prestin, CkIIalpha-i1, CG5721, CG10864, ckn, aPKC, Sf3a2, CG42588, RpS29, CG10600, mRpL17, Tudor-SN, mRpL47, Kdm3, CG8176, CG14442, Ubc7, SMC3, usp,
CG4313, Actn, goe, Su(P), Hsp60A, CG6923, CG43062, CG4101, su(sable), RpL34a, Dredd, Trmt61, CG9427, CG8319, pan, CG3548, ATPsynF, THADA, Hers, Cyp6u1, Ufsp1, pic, CG7966, Trp1, SERCA,
Vap33, SmE, RpS7, CG34132, Anp, Torsin, Cbp80, mu2, Cnb, neur, hyx, Phm, Pask, Kap3, CG34348, Cdep, mxc, Larp7, smid, SMSr, side-VII, Pnn, XRCC1, CG3309, Scm,
RIOK2, GlnRS, Dh44, mbt, foi, GstO1, Vps13D, CG10973, Rpn10, Cortactin, AnxB9, CG7457, ATbp, ball, His2Av, RtcB, U4-U6-60K, CG7564, mam, RN-tre, CG2906, CG14764, Vps45, CG9393, Naa60,
wac, DIP2, r2d2, Herp, trio, CG9205, dome, Ubqn, her, Trpgamma, eIF2gamma, Su(var)3-9, Set, vers, eIF4A, chic, sordd1, beta-PheRS, snf, Cdk7, tyn, Sod2, Arp53D, mTerf5, Non3,
RpS25, Ogdh, CG4820, cert, CG7881, Aatf, a6, barc, Tmhs, Aprt, Aef1, Atg14, CG15412, Apt1, kcc, Nap1, P58IPK, Ent1, bmm, Tdrd3, SdhBL, Flacc, alpha-Man-IIb, CG4554, G9a,
CG3038, Atf-2, bug, Diap2, Cbp20, CG7218, sced, geminin, CG32554, HSPC300, CG3163, FIG4, Ptp52F, Lis-1, Tom7, CG8229, CG33199, ana2, RtGEF, MrgBP, La, Ggamma1, CG13751, Hmr, CG2124,
Cdk2, CG10418, PAN3, CG32486, Mob2, CG7394, tko, Girdin, MnM, Pde11, CG15160, kuk, Keap1, Ptpmeg2, NSD, BOD1, Top1, Smg5, Ance, chm, Rad51D, CG8046, JMJD6, Muted, CG7071,
dlp, RecQ5, Actbeta, SkpA, Hmt4-20, CG1407, CG12129, CycT, Ccm3, CG6136, jar, mus101, Mrgn1, okr, CG3558, Iswi, CG33672, Mvk, Sbf, Pi3K68D, CG2765, CG16952, myo, ey, wts,
dj-1beta, PhKgamma, CG14561, UQCR-14, eRF1, Rbbp5, spoon, Usp16-45, Hira, CG8003, CG32066, gudu, Zip48C, CG5149, Upf1, Rab2, Mob4, Rcd2, lilli, NTPase, CG7326, Dora, Nedd8, bsf, Ntf-2r,
CG8321, ref(2)P, fab1, CG33981, pon, Alms1a, grau, Rme-8, CG9346, RNaseX25, Vago, Npc2a, Got2, CG2076, CkIIbeta, CG5114, dock, Usp1, CG6791, CG3862, lds, CG10445, Rubicon, CG34263, Alg9,
Cul1, CG12159, mRpL41, CG8079, Desat1, CG46427, CG17207, CG10565, Prtl99C, CG42592, Atg16, mEFTs, Dhc36C, eag, CG9030, Tsr1, CG42324, CG32267, CG14971, qless, mRpL32, Pak, mask, lmgB, lmgA
